Organism: Homo sapiens
Source: Enrichr library GTEx Tissues V8 2023
Set type: genes expressed above or below average in a tissue or tissue sample
Resource: https://gtexportal.org/home/

Up-regulated or higher (100):
ABLIM2, ACTN2, ALPK3, ANKRD23, ART1, ART3, ASB12, ASB16, ASB2, ASB8, BIN1, C10orf71, CACNG1, CACNG6, CAND2, CAP2, CAPN3, CHRNA10, CHRNB1, CKM, CLTCL1, CMYA5, COQ8A, DCAF6, DUSP13B,
EEF1A2, EGLN1, EYA4, FEM1A, FHL3, FXR1, GMPR, IDI2, IP6K3, JPH1, JSRP1, KCNA7, KCNJ11, KLHL30, KLHL34, KLHL38, KLHL40, KLHL41, LBX1, LINGO4, LRRC2, MACROD1, MAPK12, MKNK2, MRLN,
MYBPC1, MYF6, MYO18A, MYO18B, MYOZ1, MYPN, NEB, OBSCN, OPTN, OSBPL11, PCNT, PDE4DIP, PFKM, PGM1, PHKG1, PITX3, POPDC3, PRKCQ, PROB1, PYGM, RAD23A, RAPSN, RNF123, RPL3L, RYR1,
SH3BGR, SIX4, SLC29A2, SMTNL2, SPTB, STAC3, SYPL2, TBX15, TMEM38A, TMOD4, TNNT1, TPM3, TRDN, TRIM54, TRIM63, TRIM72, TTN, TXLNB, UBAC1, UCP3, USO1, USP13, UTP11, YBX3, ZNF106

Gene list: Muscle - Skeletal Female 50-59
